Peyer's patch morphogenesis
Mus musculus, Gene Ontology annotations

The process in which a Peyer's patch is generated and organized. Peyer's patches are typically found as nodules associated with gut epithelium with distinct internal structures including B- and T-zones for the activation of lymphocytes.

Identifier: GO:0061146
Parent terms: is a tissue morphogenesis; part of Peyer's patch development
Aspect: biological process
Evidence codes: IMP mutant phenotype

Genes annotated directly (3):
- Artn (artemin): involved in, IMP PMID:17322904
- Foxl1 (forkhead box L1): acts upstream of or within, IMP PMID:12648490
- Ret (ret proto-oncogene): involved in, IMP PMID:17322904
